Organism: Danio rerio
Source: ZFIN single-gene phenotypes, by affected structure or process
Aspect: zebrafish anatomy

Genes whose perturbation gives this phenotype (9):
- bmp2b (bone morphogenetic protein 2b): (mislocalised) WT + MO1-bmp2b ZDB-PUB-070303-41
- cc2d1a (coiled-coil and C2 domain containing 1A): (mislocalised) WT + TALEN1-cc2d1a ZDB-PUB-201120-142
- cdh1 (cadherin 1, type 1, E-cadherin (epithelial)): (mesodermal cell decreased speed) WT + MO3-cdh1 ZDB-PUB-100119-17; (mesodermal cell misrouted) WT + MO3-cdh1 ZDB-PUB-100119-17; (mesodermal cell misrouted) cdh1<tx230/tx230> ZDB-PUB-100119-17; 1 more
- cftr (CF transmembrane conductance regulator): (decreased distribution) cftr<scu101/scu101> ZDB-PUB-200624-12
- dmrt2a (doublesex and mab-3 related transcription factor 2a): (right side mislocalised) TU + MO1-dmrt2a ZDB-PUB-180622-16
- npc1 (Niemann-Pick disease, type C1): (increased width) WT + MO1-npc1 ZDB-PUB-110602-8
- rp2 (RP2 activator of ARL3 GTPase): (bilateral symmetry) WT + MO1-rp2 ZDB-PUB-100826-13
- slc25a25b (solute carrier family 25 member 25b): (determination of heart left/right asymmetry disrupted) WT + MO1-slc25a25b ZDB-PUB-180807-6
- tdgf1 (teratocarcinoma-derived growth factor 1): (mesodermal cell misrouted) tdgf1<unspecified/unspecified> ZDB-PUB-100119-17

Further genes annotated to more specific terms (17):
adtrp1, chrd, etsrp, f11r.1, gfi1aa, hoxd4a, isl2a, jam2a, npas4l, osr1, ppp1r12a, rigi, sbds, scube1, stag1a, stag2b, tal1

Phenotype: lateral mesoderm
Identifier: ZFA:0001065
Parent terms: is a mesoderm
Child terms with annotated genes: anterior lateral mesoderm (8); posterior lateral mesoderm (14)
